# Reduced tissue neuraminidase activity

Organism: Homo sapiens
Source: Human Phenotype Ontology gene annotations

Activity of neuraminidase (EC 3.2.1.18)in tissues below the lower limit of normal. The activity can be measured in multiple tissues including culutured fibroblasts. Neuraminidase is also known as lysosomal sialidase.

Genes with this phenotype in their diseases (1):
- NEU1 (neuraminidase 1): sialidosis type 2 (OMIM:256550, 1/1)

Identifier: HP:6000911
Parent terms: is a Abnormal tissue enzyme concentration or activity
